Curated Gene Ontology annotations of one organism
Evidence codes: EXP inferred from experiment

L-amino-acid oxidase activity (molecular function, GO:0001716)
- D2KKB4 (Cytotoxic L-amino-acid oxidase): enables, EXP PMID:20121947

Organism: Amanita phalloides
